Organism: Homo sapiens
Source: Enrichr library lncHUB lncRNA Co-Expression
Set type: genes whose expression correlates most with the named gene across public RNA-seq samples
Resource: https://amp.pharm.mssm.edu/lnchub/

Genes (100):
- ACTN1 (actinin alpha 1)
- ADAM12 (ADAM metallopeptidase domain 12)
- ADAM19 (ADAM metallopeptidase domain 19)
- ADAMTS14 (ADAM metallopeptidase with thrombospondin type 1 motif 14)
- ALKBH5 (alkB homolog 5, RNA demethylase)
- ANGPTL2 (angiopoietin like 2)
- ANLN (anillin, actin binding protein)
- AP1M1 (adaptor related protein complex 1 subunit mu 1)
- AXL (AXL receptor tyrosine kinase)
- BAG2 (BAG cochaperone 2)
- BEND6 (BEN domain containing 6)
- BMP1 (bone morphogenetic protein 1)
- C1QTNF2 (C1q and TNF related 2)
- C8orf88 (chromosome 8 open reading frame 88)
- CALU (calumenin)
- CCIN (calicin)
- CD248 (CD248 molecule)
- CD99 (CD99 molecule (Xg blood group))
- CDKN2C (cyclin dependent kinase inhibitor 2C)
- CEP295NL (CEP295 N-terminal like)
- CERCAM (cerebral endothelial cell adhesion molecule)
- CFL2 (cofilin 2)
- CHRNA1 (cholinergic receptor nicotinic alpha 1 subunit)
- CHSY3 (chondroitin sulfate synthase 3)
- CNN3 (calponin 3)
- COL5A1 (collagen type V alpha 1 chain)
- COL6A1 (collagen type VI alpha 1 chain)
- COL6A2 (collagen type VI alpha 2 chain)
- COLGALT1 (collagen beta(1-O)galactosyltransferase 1)
- COPS3 (COP9 signalosome subunit 3)
- COPZ2 (coat protein complex I subunit zeta 2)
- EDIL3 (EGF like and discoidin domains 3)
- EMILIN1 (elastin microfibril interfacer 1)
- EMP3 (epithelial membrane protein 3 (MAM blood group))
- FAP (fibroblast activation protein alpha)
- FBXL7 (F-box and leucine rich repeat protein 7)
- FERMT2 (FERM domain containing kindlin 2)
- FHL3 (four and a half LIM domains 3)
- FLCN (folliculin)
- GAS1 (growth arrest specific 1)
- GNA12 (G protein subunit alpha 12)
- GPX8 (glutathione peroxidase 8 (putative))
- HRH1 (histamine receptor H1)
- HTRA1 (HtrA serine peptidase 1)
- ITGA7 (integrin subunit alpha 7)
- L3HYPDH (trans-L-3-hydroxyproline dehydratase)
- LCTL (lactase like)
- LGALS1 (galectin 1)
- LOXL1 (lysyl oxidase like 1)
- LPAR1 (lysophosphatidic acid receptor 1)
- LRRC17 (leucine rich repeat containing 17)
- MAPK7 (mitogen-activated protein kinase 7)
- MMP14 (matrix metallopeptidase 14)
- MRC2 (mannose receptor C-type 2)
- MSANTD3 (Myb/SANT DNA binding domain containing 3)
- MXRA8 (matrix remodeling associated 8)
- MYF5 (myogenic factor 5)
- NT5M (5',3'-nucleotidase, mitochondrial)
- OLFML2B (olfactomedin like 2B)
- OPN1SW (opsin 1, short wave sensitive)
- P3H1 (prolyl 3-hydroxylase 1)
- PDCD1LG2 (programmed cell death 1 ligand 2)
- PHF19 (PHD finger protein 19)
- PLEKHO1 (pleckstrin homology domain containing O1)
- PLOD1 (procollagen-lysine,2-oxoglutarate 5-dioxygenase 1)
- PMP22 (peripheral myelin protein 22)
- POPDC1 (popeye domain cAMP effector 1)
- PPP1R18 (protein phosphatase 1 regulatory subunit 18)
- PRRX1 (paired related homeobox 1)
- PTGFR (prostaglandin F receptor)
- RAB23 (RAB23, member RAS oncogene family)
- RASL12 (RAS like family 12)
- RCN3 (reticulocalbin 3)
- RPE65 (retinoid isomerohydrolase RPE65)
- RTL3 (retrotransposon Gag like 3)
- SACS (sacsin molecular chaperone)
- SCARF2 (scavenger receptor class F member 2)
- SEC23A (SEC23 homolog A, COPII component)
- SERPINH1 (serpin family H member 1)
- SHOX2 (SHOX homeobox 2)
- SMIM10 (small integral membrane protein 10)
- SNAI2 (snail family transcriptional repressor 2)
- SNX7 (sorting nexin 7)
- SPHK1 (sphingosine kinase 1)
- SPOCD1 (SPOC domain containing 1)
- SRPX (sushi repeat containing protein X-linked)
- SRPX2 (sushi repeat containing protein X-linked 2)
- STX2 (syntaxin 2)
- SYDE1 (synapse defective Rho GTPase activating protein 1)
- SYNC (syncoilin, intermediate filament protein)
- TEX29 (testis expressed 29)
- TICAM2 (TIR domain containing adaptor molecule 2)
- TIMP2 (TIMP metallopeptidase inhibitor 2)
- TMEM158 (transmembrane protein 158)
- TOP3A (DNA topoisomerase III alpha)
- TPM4 (tropomyosin 4)
- TPST1 (tyrosylprotein sulfotransferase 1)
- TTL (tubulin tyrosine ligase)
- TUBB6 (tubulin beta 6 class V)
- ZNF367 (zinc finger protein 367)

Set: LINC00601
